Organism: Drosophila melanogaster
Source: FlyBase gene groups

Members (28):
Sptr, CG3603, Tdh, Ldh, CG15093, Ldsdh1, Kdsr, Zw, CG18547, CG13334, CG3397, Gmer, Hmgcr, CG12116, CG12224, firl, CG6287, CG8888, CG7601, CG3609, CG13833, ras, CG13280, CtBP, CG17121,
Pgd, CG3597, sgl

Gene group: Unclassified ch-oh oxidoreductases, nad or nadp as acceptor (OXRNAD-U)
Identifier: FBgg0000927
Parent terms: subgroup of Ch-oh oxidoreductases, nad or nadp as acceptor (OXRNAD)
